Structure: dorsal root ganglion (part 4 of 8)
Species: Mus musculus
Database: Alliance of Genome Resources curated wild-type expression
Identifier: EMAPA:16668
Parent terms: is a spinal ganglion
Child terms with annotated genes: tail dorsal root ganglion (70); cervical dorsal root ganglion (7); thoracic dorsal root ganglion (14); lumbar dorsal root ganglion (42); sacral dorsal root ganglion (1)
Aspect: anatomical structure

Genes expressed here, continued:
- Hap1: (TS22, RNA in situ) PMID:14681479
- Hars1: (TS23, RNA in situ) PMID:21267068; (TS22, RNA in situ) PMID:14681479
- Hcfc1r1: (TS23, RNA in situ) PMID:21267068
- Hck: (TS19, immunohistochemistry)
- Hcn3: (TS23, RNA in situ) PMID:21267068
- Hcrt: (TS22, RNA in situ) PMID:14681479
- Hdac1: (TS19, RNA in situ) PMID:20979029; (TS21, RNA in situ) PMID:20979029
- Hdac10 (histone deacetylase 10): (TS23, RNA in situ) PMID:21267068
- Hdac2: (TS21, RNA in situ) PMID:15618518; (TS21, RNA in situ) PMID:20979029; 2 more
- Hdac3: (TS21, RNA in situ) PMID:20979029
- Hdac4: (TS23, RNA in situ) PMID:21267068
- Hdac9: (TS22, RNA in situ) PMID:11390982
- Hdgfl1: (TS23, RNA in situ) PMID:21267068
- Hdgfl2: (TS24, RNA in situ) PMID:15226823
- Hdgfl3 (HDGF like 3): (TS19, immunohistochemistry) PMID:19237540
- Hectd4: (TS23, RNA in situ) PMID:21267068
- Hecw1: (TS22, RNA in situ) PMID:14681479
- Hemk2 (HemK methyltransferase 2, ETF1 glutamine and histone H4 lysine): (TS17, RNA in situ) PMID:12466854
- Hepacam: (TS22, RNA in situ) PMID:14681479; (TS22, RNA in situ) PMID:17953485
- Herc1 (HECT and RLD domain containing E3 ubiquitin protein ligase family member 1): (TS23, RNA in situ) PMID:21267068
- Herc2 (HECT and RLD domain containing E3 ubiquitin protein ligase 2): (TS23, RNA in situ) PMID:21267068
- Herc3: (TS23, RNA in situ) PMID:21267068
- Hes1: (TS17, RNA in situ) PMID:16508307; (TS27, RNA in situ) PMID:15618518
- Hes3: (TS21, RNA in situ) PMID:9152013; (TS22, RNA in situ) PMID:14681479; 1 more
- Hes5: (TS20, RNA in situ) PMID:12666205; (TS15, RNA in situ) PMID:16508307; 2 more
- Hes6: (TS17, RNA in situ) PMID:11044617; (TS17, RNA in situ) PMID:10851137; 12 more
- Hes7: (TS27, RNA in situ) PMID:15618518
- Hey1: (TS19, RNA in situ) PMID:20059953; (TS17, RNA in situ) PMID:20059953; 1 more
- Hey2: (TS23, RNA in situ) PMID:21267068; (TS23, RNA in situ) PMID:10588864; 2 more
- Heyl: (TS15, RNA in situ) PMID:20059953; (TS19, RNA in situ) PMID:11044625; 7 more
- Hgd: (TS22, RNA in situ) PMID:14681479
- Hgs: (TS23, RNA in situ) PMID:21267068
- Hhex: (TS21, RNA in situ) PMID:15618518; (TS27, RNA in situ) PMID:15618518
- Hinfp: (TS21, RNA in situ) PMID:15618518
- Hint1: (TS25, RNA in situ) PMID:12748294; (TS23, RNA in situ) PMID:12748294
- Hip1r: (TS23, RNA in situ) PMID:21267068; (TS20, RNA in situ) PMID:19026994; 1 more
- Hipk2: (TS22, RNA in situ) PMID:14681479
- Hivep1: (TS21, RNA in situ) PMID:15618518
- Hivep3 (human immunodeficiency virus type I enhancer binding protein 3): (TS25, RNA in situ) PMID:12001065; (TS22, RNA in situ) PMID:12001065; 1 more
- Hk1: (TS22, RNA in situ) PMID:17626619; (TS22, RNA in situ) PMID:14681479
- Hk2: (TS22, RNA in situ) PMID:14681479; (TS22, RNA in situ) PMID:17626619
- Hk3: (TS22, RNA in situ) PMID:17626619
- Hlcs: (TS17, RNA in situ) PMID:12466854
- Hlx: (TS19, RNA in situ) PMID:20059953
- Hmg20a (high mobility group 20A): (TS21, RNA in situ) PMID:15618518; (TS27, RNA in situ) PMID:15618518; 1 more
- Hmgb1: (TS27, RNA in situ) PMID:15618518
- Hmgb3 (high mobility group box 3): (TS27, RNA in situ) PMID:15618518
- Hmgcll1: (TS22, RNA in situ) PMID:14681479
- Hmgcr: (TS19, RNA in situ) PMID:12829805; (TS23, RNA in situ) PMID:21267068; 1 more
- Hmgcs1: (TS17, RNA in situ) PMID:20059953; (TS22, RNA in situ) PMID:14681479; 1 more
- Hmgcs2: (TS23, RNA in situ) PMID:21267068
- Hmgn1: (TS17, immunohistochemistry) PMID:16382150; (TS22, RNA in situ) PMID:12466854; 2 more
- Hmox1: (TS20, immunohistochemistry) PMID:37480265
- Hmox2: (TS23, RNA in situ) PMID:21267068; (TS22, RNA in situ) PMID:14681479
- Hmx1: (TS20, RNA in situ) PMID:11091080; (TS21, RNA in situ) PMID:15618518; 6 more
- Hnf1b: (TS22, RNA in situ) PMID:14681479; (TS27, RNA in situ) PMID:15618518
- Hnf4a: (TS22, RNA in situ) PMID:14681479
- Hnf4g: (TS21, RNA in situ) PMID:15618518
- Hnrnpab: (TS19, RNA in situ) PMID:20059953; (TS17, RNA in situ) PMID:20059953
- Hnrnpdl: (TS22, RNA in situ) PMID:14681479
- Homer1: (TS22, RNA in situ) PMID:14681479
- Homer2: (TS23, RNA in situ) PMID:21267068
- Hoxa10: (TS20, RNA in situ) PMID:7862151
- Hoxa11: (TS21, RNA in situ) PMID:15618518
- Hoxa13: (TS21, RNA in situ) PMID:15618518
- Hoxa2: (TS22, RNA in situ) PMID:14681479
- Hoxa4: (TS20, RNA in situ) PMID:2576648
- Hoxa7: (TS27, RNA in situ) PMID:15618518; (TS17, RNA in situ) PMID:20059953; 3 more
- Hoxa9: (TS21, RNA in situ) PMID:15618518; (TS17, RNA in situ) PMID:20059953; 1 more
- Hoxb1: (TS21, RNA in situ) PMID:15618518
- Hoxb2: (TS21, RNA in situ) PMID:15618518
- Hoxb3: (TS20, RNA in situ) PMID:1582411; (TS21, RNA in situ) PMID:15618518; 1 more
- Hoxb4 (homeobox B4): (TS20, RNA in situ) PMID:2463210
- Hoxb5: (TS20, RNA in situ) PMID:2458220; (TS27, RNA in situ) PMID:15618518; 1 more
- Hoxb6: (TS15, RNA in situ) PMID:20059953; (TS27, RNA in situ) PMID:15618518; 3 more
- Hoxb7: (TS17, RNA in situ) PMID:20059953; (TS21, RNA in situ) PMID:15618518; 3 more
- Hoxb8: (TS19, RNA in situ) PMID:20059953; (TS15, RNA in situ) PMID:20059953; 2 more
- Hoxc11: (TS17, RNA in situ) PMID:9510030; (TS19, RNA in situ) PMID:9510030; 2 more
- Hoxc8: (TS18, RNA in situ) PMID:10633854; (TS20, immunohistochemistry) PMID:9723177; 1 more
- Hoxc9: (TS15, RNA in situ) PMID:20059953; (TS17, RNA in situ) PMID:20059953; 1 more
- Hoxd1: (TS27, RNA in situ) PMID:15618518; (TS21, RNA in situ) PMID:15618518
- Hoxd11: (TS21, RNA in situ) PMID:15618518; (TS22, RNA in situ) PMID:14681479
- Hoxd3: (TS22, RNA in situ) PMID:8710855; (TS21, RNA in situ) PMID:15618518; 1 more
- Hoxd4: (TS22, RNA in situ) PMID:14681479; (TS21, RNA in situ) PMID:15618518
- Hoxd8: (TS21, RNA in situ) PMID:15618518; (TS20, RNA in situ) PMID:1982431
- Hpca: (TS23, RNA in situ) PMID:21267068
- Hpcal1: (TS23, RNA in situ) PMID:21267068
- Hpgds: (TS22, RNA in situ) PMID:14681479
- Hprt1: (TS23, RNA in situ) PMID:21267068; (TS22, RNA in situ) PMID:14681479
- Hras: (TS23, RNA in situ) PMID:21267068
- Hrk: (TS26, RNA in situ) PMID:9555074; (TS22, RNA in situ) PMID:17535852; 1 more
- Hs3st2: (TS23, RNA in situ) PMID:21267068; (TS22, RNA in situ) PMID:14681479
- Hs3st6: (TS22, RNA in situ) PMID:14681479
- Hs6st1: (TS22, RNA in situ) PMID:14681479; (TS19, RNA in situ) PMID:15499561; 1 more
- Hsbp1: (TS23, RNA in situ) PMID:21267068
- Hsd11b1: (TS22, RNA in situ) PMID:14681479
- Hsd17b10: (TS22, RNA in situ) PMID:14681479
- Hsd17b12: (TS22, RNA in situ) PMID:14681479
- Hsd17b7: (TS17, RNA in situ) PMID:12829805; (TS19, RNA in situ) PMID:12829805; 1 more
- Hsd3b1: (TS22, RNA in situ) PMID:14681479
- Hsd3b4: (TS22, RNA in situ) PMID:14681479
- Hsd3b8: (TS22, RNA in situ) PMID:14681479
- Hsd3b9: (TS22, RNA in situ) PMID:14681479
- Hsf2bp: (TS17, RNA in situ) PMID:12466854
- Hsp90aa1: (TS23, RNA in situ) PMID:21267068
- Hspa12b: (TS20, RNA in situ) PMID:19243017
- Hspa13: (TS17, RNA in situ) PMID:12466854
- Hspa2: (TS23, RNA in situ) PMID:21267068
- Hspa4l: (TS23, RNA in situ) PMID:21267068
- Hspa8: (TS22, immunohistochemistry) PMID:9431456
- Hspb1: (TS21, RT-PCR) PMID:15122254
- Hspb3: (TS28, immunohistochemistry) PMID:27567740
- Hspb7: (TS22, RNA in situ) PMID:14681479
- Hspb8 (heat shock protein family B (small) member 8): (TS22, RNA in situ) PMID:14681479
- Hspg2: (TS24, immunohistochemistry) PMID:8951060
- Hsph1: (TS22, immunohistochemistry) PMID:9431456
- Htr3a: (TS21, RNA in situ) PMID:15253936; (TS23, RNA in situ) PMID:21267068
- Htr3b: (TS23, RNA in situ) PMID:21267068
- Htra1 (HtrA serine peptidase 1): (TS20, immunohistochemistry) PMID:15557215
- Hunk: (TS22, RNA in situ) PMID:12466854; (TS17, RNA in situ) PMID:12466854
- Hyls1: (TS23, RNA in situ) PMID:15843405
- Iars1: (TS23, RNA in situ) PMID:21267068; (TS22, RNA in situ) PMID:14681479
- Iars2: (TS22, RNA in situ) PMID:14681479
- Ica1 (islet cell autoantigen 1): (TS23, RNA in situ) PMID:21267068
- Icmt: (TS22, RNA in situ) PMID:14681479
- Id1: (TS23, RT-PCR) PMID:9418957; (TS27, RT-PCR) PMID:9418957; 2 more
- Id2: (TS21, RNA in situ) PMID:15618518; (TS27, RT-PCR) PMID:9418957; 5 more
- Id3: (TS23, RT-PCR) PMID:9418957; (TS20, RT-PCR) PMID:9418957; 2 more
- Id4: (TS23, RT-PCR) PMID:9418957; (TS17, RNA in situ) PMID:8989524; 5 more
- Ide: (TS23, RNA in situ) PMID:21267068; (TS22, RNA in situ) PMID:14681479
- Idh1: (TS22, RNA in situ) PMID:14681479; (TS23, RNA in situ) PMID:21267068
- Idh2: (TS22, RNA in situ) PMID:17626619; (TS22, RNA in situ) PMID:14681479
- Idh3a: (TS22, RNA in situ) PMID:17626619; (TS22, RNA in situ) PMID:14681479
- Idh3b: (TS22, RNA in situ) PMID:17626619; (TS22, RNA in situ) PMID:14681479
- Idh3g: (TS22, RNA in situ) PMID:14681479; (TS22, RNA in situ) PMID:17626619
- Idi1: (TS22, RNA in situ) PMID:14681479; (TS23, RNA in situ) PMID:21267068
- Idnk: (TS23, RNA in situ) PMID:21267068
- Ids: (TS22, RNA in situ) PMID:20503373; (TS20, RNA in situ) PMID:20503373
- Ier3ip1: (TS23, RNA in situ) PMID:21267068
- Ifit1: (TS22, RNA in situ) PMID:14681479
- Ifit3: (TS22, RNA in situ) PMID:14681479
- Ifnar1: (TS17, RNA in situ) PMID:12466854; (TS22, RNA in situ) PMID:14681479; 1 more
- Ifnar2: (TS22, RNA in situ) PMID:12466854
- Ifngr2: (TS22, RNA in situ) PMID:12466854; (TS22, RNA in situ) PMID:14681479; 2 more
- Ifrd1: (TS23, RNA in situ) PMID:21267068
- Ift122: (TS23, RNA in situ) PMID:21267068
- Igdcc3: (TS17, RNA in situ) PMID:9507132; (TS19, knock-in reporter) PMID:11486040; 5 more
- Igf1: (TS22, RNA in situ) PMID:14681479
- Igf2: (TS22, RNA in situ) PMID:14681479
- Igfbpl1: (TS22, RNA in situ) PMID:14681479; (TS22, RNA in situ) PMID:17953485
- Iglon5: (TS27, RNA in situ) PMID:25826454; (TS27, RNA in situ) PMID:34599206; 4 more
- Igsf21: (TS23, RNA in situ) PMID:21267068
- Igsf3: (TS23, RNA in situ) PMID:25826454
- Igsf8: (TS23, RNA in situ) PMID:25826454; (TS20, RNA in situ) PMID:12595239; 1 more
- Igsf9: (TS17, RNA in situ) PMID:11991715
- Ikzf4: (TS22, RNA in situ) PMID:10218586
- Il10rb: (TS22, RNA in situ) PMID:14681479; (TS22, RNA in situ) PMID:12466854; 1 more
- Il16: (TS23, RNA in situ) PMID:21267068
- Il17b: (TS28, RNA in situ) PMID:11738356
- Il17d: (TS23, RNA in situ) PMID:21267068
- Il1rapl1: (TS23, RNA in situ) PMID:21267068
- Il6st: (TS19, immunohistochemistry) PMID:12097503
- Ilf2: (TS23, RNA in situ) PMID:21267068
- Immt: (TS23, RNA in situ) PMID:21267068
- Impa1: (TS22, RNA in situ) PMID:14681479
- Impa2: (TS22, RNA in situ) PMID:14681479
- Ina: (TS23, RNA in situ) PMID:21267068
- Inka1: (TS17, RNA in situ) PMID:20175189; (TS17, knock-in reporter) PMID:20175189; 4 more
- Inka2: (TS20, RNA in situ) PMID:26292052; (TS24, RNA in situ) PMID:26292052; 1 more
- Inmt: (TS22, RNA in situ) PMID:14681479
- Inpp1: (TS22, RNA in situ) PMID:14681479
- Inpp4a: (TS23, RNA in situ) PMID:21267068; (TS22, RNA in situ) PMID:14681479
- Inpp5d: (TS22, RNA in situ) PMID:14681479
- Inpp5e (inositol polyphosphate-5-phosphatase E): (TS22, RNA in situ) PMID:14681479
- Inpp5f: (TS20, RNA in situ) PMID:15964807
- Inpp5j: (TS22, RNA in situ) PMID:14681479
- Insc: (TS20, immunohistochemistry) PMID:16301171; (TS15, RNA in situ) PMID:25336743; 1 more
- Insm1 (insulinoma-associated 1): (TS19, RNA in situ) PMID:18205207
- Insrr: (TS23, RNA in situ) PMID:21267068
- Ints15: (TS23, RNA in situ) PMID:21267068
- Ip6k1: (TS22, RNA in situ) PMID:14681479
- Ip6k2 (inositol hexaphosphate kinase 2): (TS22, RNA in situ) PMID:14681479
- Ippk (inositol 1,3,4,5,6-pentakisphosphate 2-kinase): (TS22, RNA in situ) PMID:14681479
- Iqsec3: (TS23, RNA in situ) PMID:21267068
- Ireb2: (TS22, RNA in situ) PMID:14681479
- Irs2: (TS23, RNA in situ) PMID:21267068
- Irx1: (TS22, RNA in situ) PMID:14681479; (TS21, RNA in situ) PMID:15618518; 2 more
- Irx2: (TS21, RNA in situ) PMID:15253936
- Irx3: (TS22, RNA in situ) PMID:14681479
- Irx4: (TS27, RNA in situ) PMID:15618518; (TS21, RNA in situ) PMID:15618518
- Isg20l2: (TS23, RNA in situ) PMID:21267068
- Isl1: (TS21, knock-in reporter) PMID:23906961; (TS21, RNA in situ) PMID:15618518; 49 more
- Isl2: (TS19, immunohistochemistry) PMID:26303204; (TS19, immunohistochemistry) PMID:14499653; 19 more
- Islr2: (TS23, RNA in situ) PMID:25826454; (TS23, RNA in situ) PMID:16378755; 2 more
- Ist1: (TS23, RNA in situ) PMID:21267068
- Itch: (TS23, RNA in situ) PMID:21267068
- Itfg1: (TS23, RNA in situ) PMID:21267068
- Itga3: (TS22, RNA in situ) PMID:14681479
- Itga4: (TS22, RNA in situ) PMID:14681479; (TS18, immunohistochemistry) PMID:9758701; 2 more
- Itga6: (TS20, immunohistochemistry) PMID:8573717; (TS20, RNA in situ) PMID:12843252; 1 more
- Itga7: (TS23, RNA in situ) PMID:21267068
- Itgb1: (TS20, RNA in situ) PMID:12843252
- Itgb2: (TS17, RNA in situ) PMID:12466854
- Itgb4: (TS26, RNA in situ) PMID:12843252
- Itpa: (TS22, RNA in situ) PMID:14681479
- Itpk1: (TS23, RNA in situ) PMID:21267068; (TS20, knock-in reporter) PMID:19482943; 2 more
- Itsn1: (TS17, RNA in situ) PMID:12466854; (TS22, RNA in situ) PMID:14681479; 1 more
- Ivns1abp: (TS23, RNA in situ) PMID:21267068
- Izumo4: (TS23, RNA in situ) PMID:21267068
- Jag1: (TS17, RNA in situ) PMID:9108364; (TS20, RNA in situ) PMID:9108364
- Jag2: (TS21, RNA in situ) PMID:9315665; (TS23, RNA in situ) PMID:21267068; 3 more
- Jagn1: (TS23, RNA in situ) PMID:21267068
- Jak1: (TS23, RNA in situ) PMID:21267068
- Jak2: (TS23, RNA in situ) PMID:21267068
- Jam2: (TS17, RNA in situ) PMID:12466854; (TS22, RNA in situ) PMID:14681479
- Jarid2: (TS22, RNA in situ) PMID:14681479
- Jdp2: (TS23, RNA in situ) PMID:21267068
- Jmjd7: (TS22, RNA in situ) PMID:14681479
- Jph3: (TS23, RNA in situ) PMID:14559359
- Jph4: (TS23, RNA in situ) PMID:14559359; (TS23, RNA in situ) PMID:21267068
- Jun: (TS22, RNA in situ) PMID:14681479
- Jup: (TS23, RNA in situ) PMID:21267068
- Kalrn: (TS23, RNA in situ) PMID:25826454
- Kars1: (TS22, RNA in situ) PMID:14681479
- Kat2a: (TS27, RNA in situ) PMID:15618518; (TS21, RNA in situ) PMID:15618518
- Kat5: (TS15, RNA in situ) PMID:17517537; (TS23, RNA in situ) PMID:17517537; 1 more
- Kat8: (TS23, RNA in situ) PMID:17517537; (TS16, RNA in situ) PMID:17517537; 1 more
- Katnb1: (TS23, RNA in situ) PMID:21267068
- Kbtbd11: (TS23, RNA in situ) PMID:21267068
- Kbtbd3: (TS27, RNA in situ) PMID:15618518
- Kbtbd4: (TS23, RNA in situ) PMID:21267068
- Kcna1 (potassium voltage-gated channel, shaker-related subfamily, member 1): (TS20, RNA in situ) PMID:19243017; (TS22, RNA in situ) PMID:9671659; 3 more
- Kcna5: (TS23, RNA in situ) PMID:21267068
- Kcna6: (TS23, RNA in situ) PMID:21267068
- Kcnab2: (TS23, RNA in situ) PMID:21267068
- Kcnb2: (TS23, RNA in situ) PMID:21267068
- Kcnc4: (TS23, RNA in situ) PMID:21267068
- Kcne1 (potassium voltage-gated channel, Isk-related subfamily, member 1): (TS17, RNA in situ) PMID:12466854
- Kcne5: (TS20, RNA in situ) PMID:10493825
- Kcnh2: (TS21, RNA in situ) PMID:14643686; (TS28, RNase protection) PMID:14643686
- Kcnh6: (TS28, RNase protection) PMID:14643686; (TS21, RNA in situ) PMID:14643686
- Kcnh7: (TS28, RNase protection) PMID:14643686; (TS21, RNA in situ) PMID:14643686
- Kcnip1: (TS27, RNA in situ) PMID:16112838; (TS23, RNA in situ) PMID:21267068; 1 more
- Kcnip2: (TS28, RNA in situ) PMID:16112838; (TS27, RNA in situ) PMID:16112838
- Kcnip3 (Kv channel interacting protein 3, calsenilin): (TS28, RNA in situ) PMID:16112838; (TS27, RNA in situ) PMID:16112838
- Kcnip4: (TS27, RNA in situ) PMID:16112838; (TS28, RNA in situ) PMID:16112838
- Kcnj12: (TS23, RNA in situ) PMID:21267068
- Kcnj14: (TS23, RNA in situ) PMID:21267068
- Kcnj15: (TS17, RNA in situ) PMID:12466854
- Kcnmb4: (TS23, RNA in situ) PMID:21267068
- Kcnn4: (TS22, RNA in situ) PMID:14681479
- Kcnt1: (TS23, RNA in situ) PMID:21267068
- Kctd11: (TS17, RNA in situ) PMID:12186855; (TS24, RNA in situ) PMID:12186855
- Kctd16: (TS23, RNA in situ) PMID:21267068
- Kctd20: (TS23, RNA in situ) PMID:21267068
- Kctd6: (TS23, RNA in situ) PMID:21267068
- Kctd8: (TS23, RNA in situ) PMID:21267068
- Kdm1b: (TS22, RNA in situ) PMID:14681479
- Kdm4a: (TS21, RNA in situ) PMID:15618518
- Kdm4b: (TS21, RNA in situ) PMID:15618518; (TS23, RNA in situ) PMID:21267068
- Kdm5b: (TS21, RNA in situ) PMID:15618518; (TS22, RNA in situ) PMID:14516692
- Khdc3: (TS23, RNA in situ) PMID:21267068
- Kidins220: (TS17, RNA in situ) PMID:20059953; (TS19, RNA in situ) PMID:20059953
- Kif11: (TS22, RNA in situ) PMID:14681479
- Kif13a: (TS23, RNA in situ) PMID:21267068
- Kif13b: (TS23, RNA in situ) PMID:21267068
- Kif1a: (TS23, RNA in situ) PMID:21267068
- Kif21a: (TS23, RNA in situ) PMID:21267068; (TS21, immunohistochemistry) PMID:22465342
- Kif21b: (TS23, RNA in situ) PMID:21267068
- Kif26a: (TS28, RNA in situ) PMID:30208315; (TS22, RNA in situ) PMID:19914172
- Kif26b: (TS23, RNA in situ) PMID:21267068
- Kif2a: (TS23, RNA in situ) PMID:21267068
- Kif3a: (TS20, RNA in situ) PMID:11331403
- Kif3b: (TS20, RNA in situ) PMID:11331403; (TS23, RNA in situ) PMID:21267068
- Kif3c: (TS20, RNA in situ) PMID:11331403; (TS23, RNA in situ) PMID:21267068
- Kif5a: (TS23, RNA in situ) PMID:21267068; (TS22, RNA in situ) PMID:14681479
- Kif5b (kinesin family member 5B): (TS22, RNA in situ) PMID:14681479
- Kif5c: (TS23, RNA in situ) PMID:21267068
- Kifap3: (TS23, RNA in situ) PMID:21267068
- Kifc1: (TS22, RNA in situ) PMID:14681479
- Kifc2: (TS22, RNA in situ) PMID:14681479
- Kifc5b: (TS22, RNA in situ) PMID:14681479
- Kirrel1: (TS26, RNA in situ) PMID:39049046; (TS22, RNA in situ) PMID:39049046; 6 more
- Kirrel2: (TS23, RNA in situ) PMID:21267068; (TS20, RNA in situ) PMID:15927725
- Kirrel3: (TS24, RNA in situ) PMID:16874800
- Kit: (TS22, RNA in situ) PMID:1714375; (TS22, RNA in situ) PMID:14681479; 16 more
- Kitl: (TS20, RNA in situ) PMID:1811937; (TS22, RNA in situ) PMID:14681479; 5 more
- Klc1: (TS23, RNA in situ) PMID:21267068
- Klf12: (TS27, RNA in situ) PMID:15618518
- Klf13 (Kruppel-like transcription factor 13): (TS17, immunohistochemistry) PMID:17053787
- Klf4: (TS17, RNA in situ) PMID:11741941
- Klf6: (TS21, RNA in situ) PMID:15618518; (TS20, RNA in situ) PMID:11472850
- Klf7: (TS27, RNA in situ) PMID:15618518; (TS21, RNA in situ) PMID:15618518; 4 more
- Klhdc2: (TS23, RNA in situ) PMID:21267068
- Klhl18: (TS23, RNA in situ) PMID:21267068
- Klhl20: (TS23, RNA in situ) PMID:21267068
- Klhl24: (TS23, RNA in situ) PMID:21267068
- Klhl28 (kelch-like 28): (TS23, RNA in situ) PMID:21267068
- Klhl5 (kelch-like 5): (TS21, RNA in situ) PMID:15618518; (TS23, RNA in situ) PMID:21267068
- Klhl7: (TS23, RNA in situ) PMID:21267068
- Kmt2b (lysine (K)-specific methyltransferase 2B): (TS22, RNA in situ) PMID:14681479
- Kmt2c: (TS22, RNA in situ) PMID:16459028
- Kmt2e: (TS22, RNA in situ) PMID:14681479
- Kmt5c: (TS22, RNA in situ) PMID:14681479
- Kndc1: (TS23, RNA in situ) PMID:21267068; (TS20, RNA in situ) PMID:16099729
- Kpna2: (TS22, RNA in situ) PMID:14681479
- Kpna4: (TS22, RNA in situ) PMID:14681479
- Krabd3 (KRAB domain containing 3): (TS27, RNA in situ) PMID:15618518
- Krit1: (TS26, RNA in situ) PMID:12204286; (TS22, RNA in situ) PMID:12204286; 6 more
- Krt2: (TS23, RNA in situ) PMID:21267068
- Krtap11-1: (TS22, RNA in situ) PMID:12466854; (TS17, RNA in situ) PMID:12466854
- Krtap12-1: (TS17, RNA in situ) PMID:12466854
- Kyat1: (TS22, RNA in situ) PMID:14681479
- L1cam: (TS22, RNA in situ) PMID:14681479; (TS23, RNA in situ) PMID:21267068; 1 more
- L3mbtl1: (TS22, RNA in situ) PMID:14681479; (TS23, RNA in situ) PMID:21267068
- Lalba: (TS23, RNA in situ) PMID:21267068; (TS22, RNA in situ) PMID:14681479
- Lama1: (TS20, immunohistochemistry) PMID:8573717
- Lamb1: (TS20, RNA in situ) PMID:19243017; (TS20, RNA in situ) PMID:8359228
- Lamc1: (TS24, immunohistochemistry) PMID:20830809; (TS20, RNA in situ) PMID:8359228; 4 more
- Lamp1: (TS23, RNA in situ) PMID:21267068
- Lancl1: (TS22, RNA in situ) PMID:14681479
- Lancl2 (LanC (bacterial lantibiotic synthetase component C)-like 2): (TS23, RNA in situ) PMID:21267068
- Lap3: (TS22, RNA in situ) PMID:14681479
- Laptm4b: (TS23, RNA in situ) PMID:21267068
- Large1: (TS23, RNA in situ) PMID:21267068
- Larp1: (TS17, RNA in situ) PMID:10878606
- Larp6: (TS23, RNA in situ) PMID:21267068
- Lars1: (TS22, RNA in situ) PMID:14681479
- Lasp1: (TS27, RNA in situ) PMID:15618518; (TS21, RNA in situ) PMID:15618518
- Lbh: (TS17, RNA in situ) PMID:11336496
- Lca5 (Leber congenital amaurosis 5 (human)): (TS17, RNA in situ) PMID:12466854
- Lck: (TS25, immunohistochemistry)
- Lcor: (TS23, RNA in situ) PMID:21267068; (TS21, RNA in situ) PMID:15618518
- Ldb1: (TS21, RNA in situ) PMID:15618518; (TS17, immunohistochemistry) PMID:8876198; 1 more
- Ldb2: (TS28, RNA in situ) PMID:15226823
- Ldb3: (TS22, RNA in situ) PMID:14681479
- Ldha: (TS22, RNA in situ) PMID:14681479
- Ldlrad3: (TS23, RNA in situ) PMID:21267068
- Leng9: (TS23, RNA in situ) PMID:21267068
- Lep: (TS23, RNA in situ) PMID:21267068
- Letmd1: (TS23, RNA in situ) PMID:21267068
- Lgalsl: (TS23, RNA in situ) PMID:21267068
- Lgi3: (TS24, RNA in situ) PMID:15226823
- Lgi4: (TS27, knock-in reporter) PMID:21068328; (TS21, knock-in reporter) PMID:21068328; 2 more
- Lhfpl1: (TS23, RNA in situ) PMID:21267068
- Lhx3: (TS22, RNA in situ) PMID:14681479
- Lhx4: (TS22, RNA in situ) PMID:14681479
- Lhx5: (TS21, RNA in situ) PMID:15618518; (TS22, RNA in situ) PMID:17953485; 2 more
- Lhx6: (TS21, RNA in situ) PMID:15618518
- Lhx8: (TS21, RNA in situ) PMID:15618518
- Lhx9: (TS22, RNA in situ) PMID:14681479; (TS22, RNA in situ) PMID:17953485
- Lifr: (TS27, knock-in reporter) PMID:7501019; (TS23, RNA in situ) PMID:21267068
- Lig1: (TS22, RNA in situ) PMID:14681479
- Lilra5 (leukocyte immunoglobulin-like receptor, subfamily A (with TM domain), member 5): (TS23, RNA in situ) PMID:21267068
- Lime1: (TS23, RNA in situ) PMID:21267068
- Limk2: (TS23, RNA in situ) PMID:21267068
- Lims2: (TS21, RNA in situ) PMID:15618518
- Lin28a: (TS17, RNA in situ) PMID:18077221; (TS17, RNA in situ) PMID:20059953
- Lin7a: (TS23, RNA in situ) PMID:21267068
- Lingo1: (TS15, RNA in situ) PMID:18297755; (TS17, RNA in situ) PMID:18848646; 3 more
- Lix1: (TS20, RNA in situ) PMID:12638132; (TS22, RNA in situ) PMID:14681479; 1 more
- Llgl1: (TS22, RNA in situ) PMID:14681479; (TS27, RNA in situ) PMID:15618518
- Lmo1: (TS22, RNA in situ) PMID:14681479; (TS27, RNA in situ) PMID:15618518
- Lmo2: (TS22, RNA in situ) PMID:14681479
- Lmo4: (TS21, RNA in situ) PMID:15618518
- Lmod3: (TS23, RNA in situ) PMID:21267068
- Lmtk3: (TS23, RNA in situ) PMID:21267068
- Lmx1b: (TS27, RNA in situ) PMID:15618518
- Lnpk: (TS23, RNA in situ) PMID:21267068
- Lonrf2 (LON peptidase N-terminal domain and ring finger 2): (TS23, RNA in situ) PMID:21267068
- Lpar2: (TS23, RNA in situ) PMID:21267068
- Lpar5: (TS28, RT-PCR) PMID:16774927
- Lpcat4: (TS22, RNA in situ) PMID:14681479
- Lpgat1: (TS22, RNA in situ) PMID:14681479
- Lpin1: (TS23, RNA in situ) PMID:21267068
- Lrfn1: (TS17, RNA in situ) PMID:18848646; (TS23, RNA in situ) PMID:25826454
- Lrfn2: (TS17, RNA in situ) PMID:18848646
- Lrfn3: (TS17, RNA in situ) PMID:18848646
- Lrfn4: (TS17, RNA in situ) PMID:18848646
- Lrfn5: (TS17, RNA in situ) PMID:18848646; (TS23, RNA in situ) PMID:21267068
- Lrig1 (leucine-rich repeats and immunoglobulin-like domains 1): (TS24, RNA in situ) PMID:26651291; (TS25, RT-PCR) PMID:34338291; 2 more
- Lrig2: (TS24, RNA in situ) PMID:26651291; (TS17, RNA in situ) PMID:18848646; 1 more
- Lrig3 (leucine-rich repeats and immunoglobulin-like domains 3): (TS27, RT-PCR) PMID:34338291; (TS24, RNA in situ) PMID:26651291; 2 more
- Lrp11: (TS23, RNA in situ) PMID:21267068
- Lrp12: (TS23, RNA in situ) PMID:21267068
- Lrp5: (TS22, RNA in situ) PMID:14681479; (TS22, RNA in situ) PMID:17953485
- Lrrc14: (TS20, RNA in situ) PMID:19720120
- Lrrc24 (leucine rich repeat containing 24): (TS17, RNA in situ) PMID:18848646
- Lrrc3: (TS17, RNA in situ) PMID:12466854; (TS22, RNA in situ) PMID:14681479
- Lrrc8d: (TS23, RNA in situ) PMID:21267068
- Lrrk2: (TS24, RNA in situ) PMID:20403420; (TS28, RNA in situ) PMID:20403420; 4 more
- Lrrn1: (TS23, RNA in situ) PMID:25826454
- Lrrn2: (TS23, RNA in situ) PMID:25826454; (TS23, RNA in situ) PMID:21267068
- Lrrn3: (TS23, RNA in situ) PMID:25826454; (TS17, RNA in situ) PMID:18848646
- Lrrtm1: (TS23, RNA in situ) PMID:21267068
- Lrsam1: (TS23, RNA in situ) PMID:21267068
- Lsamp: (TS22, RNA in situ) PMID:14681479; (TS20, RNA in situ) PMID:39349721; 3 more
- Lss: (TS22, RNA in situ) PMID:14681479; (TS22, RNA in situ) PMID:12466854; 2 more
- Lta4h: (TS22, RNA in situ) PMID:14681479
- Ltn1: (TS17, RNA in situ) PMID:12466854
- Lxn: (TS23, RNA in situ) PMID:21267068
- Ly6h: (TS23, RNA in situ) PMID:21267068
- Ly96: (TS20, immunohistochemistry) PMID:10891475
- Lyn (Lyn proto-oncogene, Src family tyrosine kinase): (TS20, immunohistochemistry)
- Lynx1: (TS22, RNA in situ) PMID:14681479
- Lypd1: (TS20, RNA in situ) PMID:16236524; (TS23, RNA in situ) PMID:21267068
- Lypla2: (TS22, RNA in situ) PMID:14681479
- Lysmd4: (TS23, RNA in situ) PMID:21267068
- Lyzl4: (TS23, RNA in situ) PMID:21267068
- Lztr1: (TS22, RNA in situ) PMID:14681479; (TS23, RNA in situ) PMID:21267068
- Mab21l1: (TS20, RNA in situ) PMID:10349626
- Macf1: (TS27, RNA in situ) PMID:15618518; (TS22, RNA in situ) PMID:10601340; 2 more
- Maco1: (TS20, RNA in situ) PMID:15255972; (TS22, RNA in situ) PMID:15255972
- Macrod2: (TS20, RNA in situ) PMID:17586838; (TS22, RNA in situ) PMID:17586838
- Macroh2a1: (TS22, RNA in situ) PMID:14681479
- Mad2l2: (TS23, RNA in situ) PMID:21267068
- Madd (MAP-kinase activating death domain): (TS23, RNA in situ) PMID:21267068
- Mafa: (TS17, knock-in reporter) PMID:20213756; (TS28, knock-in reporter) PMID:20213756; 8 more
- Mafb: (TS23, RNA in situ) PMID:21267068; (TS22, RNA in situ) PMID:14681479; 1 more
- Mafg: (TS22, RNA in situ) PMID:14681479; (TS23, RNA in situ) PMID:21267068
- Mag: (TS27, immunohistochemistry) PMID:17823957
- Maged1: (TS23, immunohistochemistry) PMID:12204258; (TS21, immunohistochemistry) PMID:12204258
- Magee2: (TS25, RT-PCR) PMID:27720483; (TS20, RT-PCR) PMID:27720483
- Mageh1: (TS22, RNA in situ) PMID:14681479
- Malt1: (TS23, RNA in situ) PMID:21267068
- Mamld1: (TS23, RNA in situ) PMID:21267068
- Man1a2: (TS22, RNA in situ) PMID:14681479
- Man2b1: (TS22, RNA in situ) PMID:14681479
- Manf (mesencephalic astrocyte-derived neurotrophic factor): (TS20, RNA in situ) PMID:18718866; (TS25, immunohistochemistry) PMID:18718866
- Maoa (monoamine oxidase A): (TS22, RNA in situ) PMID:14681479; (TS23, RNA in situ) PMID:21267068
- Maob: (TS19, immunohistochemistry) PMID:15872002; (TS17, immunohistochemistry) PMID:15872002
- Map1lc3a: (TS23, RNA in situ) PMID:21267068; (TS21, RNA in situ) PMID:18069693; 2 more
- Map1lc3b: (TS19, RNA in situ) PMID:18069693; (TS21, RNA in situ) PMID:18069693; 1 more
- Map2: (TS23, RNA in situ) PMID:21267068
- Map2k1: (TS22, RNA in situ) PMID:14681479
- Map2k2: (TS22, RNA in situ) PMID:14681479; (TS22, RNA in situ) PMID:9149902
- Map2k3: (TS22, RNA in situ) PMID:14681479
- Map2k4: (TS23, RNA in situ) PMID:21267068; (TS22, RNA in situ) PMID:14681479
- Map2k6: (TS22, RNA in situ) PMID:14681479
- Map3k12 (mitogen-activated protein kinase kinase kinase 12): (TS22, RNA in situ) PMID:14681479; (TS24, immunohistochemistry) PMID:12223406; 5 more
- Map3k14: (TS22, RNA in situ) PMID:14681479
- Map3k2: (TS22, RNA in situ) PMID:14681479
- Map3k5: (TS22, RNA in situ) PMID:17602894; (TS22, RNA in situ) PMID:14681479
- Map3k7: (TS23, immunohistochemistry) PMID:12711537; (TS18, immunohistochemistry) PMID:12711537; 1 more
- Map3k7cl: (TS17, RNA in situ) PMID:12466854
- Map4k3: (TS22, RNA in situ) PMID:14681479
- Map4k4: (TS20, RNA in situ) PMID:11967148; (TS23, RNA in situ) PMID:21267068
- Map6: (TS23, RNA in situ) PMID:21267068
- Map7: (TS21, RNA in situ) PMID:28069923; (TS23, RT-PCR) PMID:28069923; 4 more
- Map7d1: (TS23, RNA in situ) PMID:21267068
- Map7d2: (TS23, RNA in situ) PMID:21267068
- Mapk1: (TS22, RNA in situ) PMID:14681479; (TS20, RT-PCR) PMID:23665221; 2 more
- Mapk10: (TS25, RNA in situ) PMID:8717339; (TS23, RNA in situ) PMID:21267068
- Mapk11: (TS23, RNA in situ) PMID:21267068
- Mapk15: (TS23, RNA in situ) PMID:21267068
- Mapk3: (TS20, RT-PCR) PMID:23665221; (TS20, western) PMID:23665221; 2 more
- Mapk6: (TS22, RNA in situ) PMID:14681479
- Mapk7: (TS23, RNA in situ) PMID:21267068
- Mapk8: (TS23, RNA in situ) PMID:21267068
- Mapk8ip1: (TS19, RNA in situ) PMID:20059953; (TS17, RNA in situ) PMID:20059953; 1 more
- Mapk8ip2: (TS22, RNA in situ) PMID:14681479
- Mapkbp1: (TS22, RNA in situ) PMID:14681479
- Mapre2 (microtubule-associated protein, RP/EB family, member 2): (TS23, RNA in situ) PMID:21267068
